GO term: regulation of bone development
Species: Rattus norvegicus
Database: Gene Ontology annotations
Description: Any process that modulates the frequency, rate or extent of bone development.
Identifier: GO:1903010
Parent terms: is a regulation of multicellular organismal development
Regulates: regulates bone development
Child terms with annotated genes: negative regulation of bone development (4); positive regulation of bone development (2)
Aspect: biological process
Evidence codes: ISO sequence orthology

Genes annotated directly (5):
- Gli3 (GLI family zinc finger 3): acts upstream of or within, ISO
- Kat2a (lysine acetyltransferase 2A): involved in, ISO
- Kdr (kinase insert domain receptor): acts upstream of or within, ISO
- Lox (lysyl oxidase): acts upstream of or within, ISO
- Tnn (tenascin N): involved in, ISO

Further genes annotated to more specific terms (6):
- Bglap (bone gamma-carboxyglutamate protein)
- Dspp (dentin sialophosphoprotein)
- Ggcx (gamma-glutamyl carboxylase)
- Ghrl (ghrelin and obestatin prepropeptide)
- Rgn (regucalcin)
- Tmem119 (transmembrane protein 119)
